Gene set: PMC1868596-pone.0000473.s002.xls-H28 UP-Unnamed 5
Species: Homo sapiens
Database: Enrichr library Rummagene signatures
Study: PMC1868596
Set type: gene sets mined from supplementary tables of open-access papers
Resource: https://rummagene.com/

Labelled up (615):
ABCA1, ABCD3, ABCG1, ACSL3, ACTA2, ADAM17, ADAM20, ADD3, AGO3, AHCYL1, AIMP2, AK3, AKAP13, ALDH1A2, ALDH6A1, ALMS1, ANKRD11, AP1S2, APLP2, APOBEC3B, APOBEC3D, APOBEC3F, APOBEC3G, APOBEC3H, AQR,
ARF6, ARHGEF3, ARL5A, ARMCX3, ARPC2, ASF1A, ASRGL1, ATF6, ATP1B1, ATP6V0E1, ATP6V1A, ATP7A, ATP8B1, ATRX, ATXN1, AZIN1, BAZ1A, BCAT1, BCL7A, BFAR, BPTF, BRD2, BRD3, BRD4, BTF3,
BTG1, C8orf44-SGK3, CALM1, CALR, CARM1, CASP6, CASP7, CAST, CBLB, CCDC90B, CCL15, CCL2, CCL20, CCL23, CCND1, CCNI, CCNT1, CCR3, CD33, CD44, CD47, CDC14A, CDC42, CDC42BPA, CDH6,
CELF2, CEP350, CEP68, CERT1, CES2, CFLAR, CGA, CHL1, CIITA, CMTM6, CNOT2, CNOT4, CNOT7, COPA, COX5B, CREB1, CRK, CSE1L, CSNK1E, CSNK2A1, CSNK2A3, CTBP1, CTSB, CXCL1, CXCL2,
CXCL3, CXCR4, CYB561, CYFIP2, DAB2, DAPP1, DBT, DCAF7, DCLRE1C, DCP1A, DDX17, DESI2, DFFA, DHX9, DICER1, DIP2C, DLC1, DLG1, DNAJC3, DUSP4, DYNC1LI2, EBP, EEF1D, EFNB2, EGFR,
EIF2S1, EIF4A1, EIF4B, EIF5, EIF5A, EIF5AL1, EIF5B, ELF1, ELOVL5, ENC1, ENPP1, ENTPD5, EPHA4, EPRS1, ERAP1, ERC1, ESF1, ETS2, F11R, FBLN1, FBXO11, FBXO21, FBXO9, FBXW7, FCF1,
FCGBP, FERMT2, FEZ2, FGFR1, FICD, FKBP14, FLRT2, FOXO3, FRYL, FTL, FZD5, G3BP1, GABRA3, GALNT6, GAS2, GAS7, GATA3, GATAD1, GGPS1, GLIPR1, GMFB, GOLGA2, GOLGA4, GOLIM4, GOSR1,
GPATCH8, GPR161, GPR39, GRB10, GSK3B, GSTA1, GSTA2, GSTA3, GSTA5, GTF2H3, GTPBP8, GTSE1, H2AX, H3-3A, H3-5, H4C1, H4C11, H4C12, H4C13, H4C14, H4C15, H4C16, H4C2, H4C3, H4C4,
H4C5, H4C6, H4C8, H4C9, HAL, HDLBP, HELLS, HEY1, HIF3A, HIPK1, HIPK2, HIVEP2, HMGXB4, HNMT, HNRNPH1, HOMER1, HOXA1, HOXA7, HPSE, HSP90AA1, HSP90AA4P, HSPA4, HUS1, ICAM1, IER3IP1,
IFI44L, IFIH1, IFNAR2, IFNB1, IGF1R, IKZF3, IL13RA2, IL6R, IL6ST, IL7R, ING3, INHBC, IRAK1BP1, IRS2, ITGA2, ITGB3, ITGBL1, JUN, KAT6A, KCNK3, KDELR3, KDM2A, KDM5A, KHDRBS3, KIF14,
KIF5B, KIR2DL1, KIR2DL2, KIR2DL3, KIR2DL4, KIR2DL5A, KIR2DL5B, KIR2DP1, KIR2DS1, KIR2DS2, KIR2DS3, KIR2DS4, KIR2DS5, KIR3DL1, KIR3DL2, KIR3DL3, KIR3DP1, KIR3DS1, KLF12, KLF7, KLF9, KLHL2, KLHL28, KMO, KMT2A,
KMT5A, KMT5B, KPNA3, KPNB1, KRAS, KRR1, KTN1, LAMA4, LAT2, LEPR, LGALS8, LIMS1, LPIN1, LYPLA1, MACF1, MAP1B, MAP2K7, MARCHF6, MARCKS, MAT2A, MBD4, MCL1, MDM2, ME1, MECOM,
MED1, MFHAS1, MID1, MIDEAS, MKRN1, MKRN4P, MLEC, MOB1A, MPHOSPH8, MPZL1, MRPL52, MRPL57, MRPS11, MRPS6, MSH3, MTDH, MTF2, MXD4, MXI1, MYH10, MYLK, MYO1B, MYO1C, MYO1F, N4BP2L2,
NAA15, NAP1L1, NDE1, NDUFA2, NEK1, NFAT5, NFIB, NFKBIA, NFU1, NKTR, NLRP2, NLRP7, NMRK2, NPEPPS, NPFFR1, NR1D2, NR2E3, NR2F2, NRG1, NRIP1, NRIP3, NUCKS1, OAS1, OPHN1, OPRM1,
OSBPL8, PALM2AKAP2, PAM, PAWR, PAX2, PBXIP1, PCBP2, PCDH17, PCLAF, PDE4C, PDK3, PDLIM5, PDS5B, PGF, PHACTR2, PHF20L1, PIGK, PIK3R1, PKN2, PLA2G3, PLA2G4C, PLEKHB2, PLPP3, POGZ, POLH,
POLR1B, POU4F1, PPFIBP1, PPIG, PPP1R10, PPP1R12A, PPP2R1B, PRDM2, PRDX2, PRKAR2A, PRKCI, PRPF18, PRPF40A, PRRC2C, PTER, PTGER3, PTP4A2, PTPN2, PTPN4, PURA, PWP1, QKI, RAB14, RAB2A, RAB31,
RAB36, RAB3GAP1, RAB3GAP2, RAC1, RALBP1, RAP2A, RAPGEF2, RBBP6, RBCK1, RBFOX2, RBM25, RC3H2, RECK, RELB, RET, RFC5, RGS7, RHOBTB3, RIGI, RIOK3, RIOX2, RNASEH1, RNF115, RNGTT, RO60,
ROR1, RPL27, RPL27A, RPL35A, RPL37A, RPL37AP8, RPL38, RPLP2, RPS10, RPS11, RPS19, RPS20, RPS6KA5, RRAGC, RUFY3, RUNX1T1, RYBP, SAG, SASH1, SAT1, SATB1, SATB2, SCAF11, SCAPER, SCARB2,
SEC14L1, SEC62, SEL1L, SELE, SERINC3, SERPINA7, SERPINB2, SET, SETSIP, SF1, SF3B1, SFRP1, SGCE, SGK3, SH3BP5, SHOX2, SIGLEC6, SKAP2, SKI, SKIL, SLC16A7, SLC17A3, SLC17A5, SLC25A16, SLC26A2,
SLC35A3, SLC35E1, SLC35E2A, SLC35E2B, SLC38A1, SLC39A6, SLC4A7, SLC7A1, SLC7A8, SLIT2, SMAD1, SMAD5, SMARCA4, SMC5, SMN1, SMN2, SNCA, SNRK, SNRPE, SNTB2, SNX27, SON, SOX4, SP100, SPAG9,
SPEN, SPG21, SPN, SPOP, SPTBN1, SRPK2, SRPRA, SRRM1, SRRM2, SRSF11, SRSF7, SSH1, STAG2, STC1, STK3, SUMO2, SVEP1, SYNJ2BP, TACC1, TAP1, TAX1BP1, TBC1D5, TBL1X, TBL1Y, TCF4,
TCF7L2, TDG, TERF1, TFDP2, TFG, TFPI, TGFBR3, TGIF2, TGOLN2, TIMM50, TK2, TM6SF1, TM7SF3, TMCC2, TMEM260, TMEM47, TNFAIP3, TNFRSF10A, TNFRSF10B, TNFRSF10C, TNFRSF10D, TNFSF10, TNFSF15, TNFSF4, TNPO1,
TNPO2, TOB2, TOM1L1, TOP2A, TOX4, TPD52L1, TPR, TPTEP2-CSNK1E, TRA2A, TRAK2, TRAM1, TRAPPC10, TREML2, TRIM33, TRIM38, TRIM44, TSPAN13, TTC3, TTF1, TUBD1, TULP3, TXN, TXNDC5, UBE2I, UBE3A,
UBN1, UBXN4, UFM1, UGCG, URI1, USP1, USP13, USP14, USP22, USP33, VCAM1, VEZF1, WAC, WASHC4, WASL, WNK1, WSB1, XRCC2, XRCC6, YWHAB, YWHAE, YY1, ZBTB20, ZBTB43, ZC3H15,
ZC3H7B, ZC3HAV1, ZEB1, ZFP36L2, ZKSCAN1, ZMYM2, ZMYND8, ZNF12, ZNF148, ZNF236, ZNF24, ZNF281, ZNF292, ZNF426, ZNF670
